# PMC4214202 F1

Organism: Homo sapiens
Source: Enrichr library PFOCR Pathways 2023
Set type: genes read from a pathway figure of a published paper
Resource: https://pfocr.wikipathways.org/

Genes (16):
- CGAS (cyclic GMP-AMP synthase)
- IRAK1 (interleukin 1 receptor associated kinase 1)
- IRAK4 (interleukin 1 receptor associated kinase 4)
- IRF3 (interferon regulatory factor 3)
- IRF7 (interferon regulatory factor 7)
- MYD88 (MYD88 innate immune signal transduction adaptor)
- PDC (phosducin)
- TANK (TRAF family member associated NFKB activator)
- TBK1 (TANK binding kinase 1)
- TLR3 (toll like receptor 3)
- TLR7 (toll like receptor 7)
- TLR8 (toll like receptor 8)
- TLR9 (toll like receptor 9)
- TRAF3 (TNF receptor associated factor 3)
- TRAF6 (TNF receptor associated factor 6)
- XCR1 (X-C motif chemokine receptor 1)

Study: PMC4214202
